GO term: response to lipoic acid
Species: Gallus gallus
Database: Gene Ontology annotations
Description: Any process that results in a change in state or activity of a cell or an organism (in terms of movement, secretion, enzyme production, gene expression, etc.) as a result of a lipoic acid stimulus.
Identifier: GO:1903442
Parent terms: is a response to fatty acid
Aspect: biological process
Evidence codes: IDA direct assay

Genes annotated directly (1):
- GLDC (glycine decarboxylase): involved in, IDA PMID:7440562; IDA PMID:7440563
